excitatory synapse assembly (GO:1904861)
Homo sapiens, miEAA, GO Annotations indirect mature

microRNAs (116):
- hsa-miR-6804-5p
- hsa-miR-5088-5p
- hsa-miR-101-3p
- hsa-miR-448
- hsa-miR-5011-5p
- hsa-miR-204-3p
- hsa-miR-5580-3p
- hsa-miR-1277-5p
- hsa-miR-495-3p
- hsa-miR-5187-3p
- hsa-miR-4314
- hsa-miR-6834-5p
- hsa-miR-6845-3p
- hsa-miR-6849-3p
- hsa-miR-195-5p
- hsa-miR-218-5p
- hsa-miR-3158-3p
- hsa-miR-603
- hsa-miR-6506-5p
- hsa-miR-4778-3p
- hsa-miR-30a-5p
- hsa-miR-619-5p
- hsa-miR-335-5p
- hsa-miR-31-3p
- hsa-miR-214-3p
- hsa-let-7b-5p
- hsa-miR-3192-5p
- hsa-miR-16-5p
- hsa-miR-4469
- hsa-miR-8485
- hsa-miR-4646-5p
- hsa-miR-4662a-5p
- hsa-miR-1226-5p
- hsa-miR-1298-3p
- hsa-miR-4691-3p
- hsa-miR-362-3p
- hsa-miR-125a-5p
- hsa-miR-7113-3p
- hsa-miR-4789-5p
- hsa-miR-4452
- hsa-miR-624-3p
- hsa-miR-204-5p
- hsa-miR-4680-3p
- hsa-miR-3924
- hsa-miR-578
- hsa-miR-1-3p
- hsa-miR-670-3p
- hsa-miR-6858-3p
- hsa-miR-526b-5p
- hsa-miR-615-3p
- hsa-miR-144-3p
- hsa-miR-4287
- hsa-miR-374a-5p
- hsa-miR-516a-3p
- hsa-let-7c-3p
- hsa-miR-664a-3p
- hsa-miR-6832-3p
- hsa-miR-627-3p
- hsa-miR-8063
- hsa-miR-497-5p
- hsa-miR-211-5p
- hsa-miR-487b-3p
- hsa-miR-182-5p
- hsa-miR-574-5p
- hsa-miR-6734-5p
- hsa-miR-7-5p
- hsa-miR-186-5p
- hsa-miR-222-3p
- hsa-miR-329-3p
- hsa-miR-6720-5p
- hsa-miR-29a-3p
- hsa-miR-331-3p
- hsa-miR-98-5p
- hsa-miR-5093
- hsa-miR-6895-3p
- hsa-miR-6083
- hsa-miR-190a-3p
- hsa-miR-4705
- hsa-miR-4635
- hsa-miR-758-5p
- hsa-miR-21-5p
- hsa-miR-5688
- hsa-miR-4427
- hsa-miR-493-3p
- hsa-miR-6867-5p
- hsa-miR-4685-3p
- hsa-miR-26a-5p
- hsa-miR-1238-3p
- hsa-miR-3662
- hsa-miR-511-3p
- hsa-miR-323b-5p
- hsa-miR-6807-5p
- hsa-miR-4762-3p
- hsa-miR-4446-3p
- hsa-miR-4307
- hsa-miR-6755-5p
- hsa-miR-191-5p
- hsa-miR-410-5p
- hsa-miR-154-5p
- hsa-miR-1251-3p
- hsa-miR-1228-3p
- hsa-miR-4661-3p
- hsa-miR-218-1-3p
- hsa-miR-3941
- hsa-miR-155-5p
- hsa-miR-124-3p
- hsa-miR-26b-5p
- hsa-miR-154-3p
- hsa-miR-33a-3p
- hsa-miR-6512-3p
- hsa-miR-572
- hsa-miR-92a-3p
- hsa-miR-6867-3p
- hsa-miR-494-5p
- hsa-miR-3194-5p
- hsa-miR-183-3p
